Organism: Xenopus tropicalis
Source: Gene Ontology annotations
Aspect: biological process
Evidence codes: IEA electronic annotation

Genes annotated directly (1):
- robo1 (roundabout guidance receptor 1): acts upstream of or within, IEA

GO term: Roundabout signaling pathway
The series of molecular signals initiated by a SLIT protein binding to a Roundabout (ROBO) family receptor on the surface of a target cell, and ending with the regulation of a downstream cellular process, e.g. transcription.
Identifier: GO:0035385
Synonyms: ROBO signaling pathway; ROBO/SLIT signaling pathway; Roundabout signalling pathway
Parent terms: is a cell surface receptor signaling pathway
